Organism: Gallus gallus
Source: Gene Ontology annotations
Aspect: cellular component
Evidence codes: IEA electronic annotation

Genes annotated directly (1):
- CLPX: part of, IEA

GO term: mitochondrial endopeptidase Clp complex
A Clp endopeptidase complex located in the mitochondrion.
Identifier: GO:0009841
Parent terms: is a endopeptidase Clp complex; is a mitochondrial protein-containing complex; part of mitochondrial matrix
